Organism: Homo sapiens
Source: Harmonizome dataset COMPARTMENTS Text-mining Protein Localization Evidence Scores
Set type: cellular component
Association: protein-cellular component associations from automated text-mining of biomedical literature
Measurement: association by text-mining

Genes (16):
CYP26A1, CGA, NCF4, CPLX1, LHB, BFSP2, CHL1, EFS, SRI, ATP5PO, AIP, ARPP21, TTR, MGAM, DECR1, DNAH8

Gene set: psi associated light-harvesting complex i
Protein-pigment complex associated with photosystem I. (Gene Ontology, GO_0009518)
